PMC2175514__F9
Homo sapiens, Harmonizome dataset PFOCR Pathway Figure Associations 2024

Protein regulatory network indicates importance of ISGylation pathway in TLR7-mediated activation of pDC (Pathway Figure Optical Character Recognition, )

Study: PMC2175514
Link: https://pfocr.wikipathways.org/figures/PMC2175514__F9.html
Set type: pathway
Association: protein-pathway associations extracted from figures in published literature
Measurement: association by literature curation

Genes (13):
CD86, FGFR1, IRF3, JAK1, LYN, MAPK3, SIAH2, STAT1, TAB2, TCF4, TRAF6, UBE2D2, USP18
